hereditary spastic paraplegia
Rattus norvegicus, Alliance of Genome Resources disease annotations

A paraplegia that is characterized by progressive stiffness and contraction (spasticity) in the lower limbs.

Identifier: DOID:2476
Synonyms: Charcot Marie Tooth Disease with Pyramidal Features, Autosomal Dominant; CMT with Pyramidal Features; familial spastic paraplegia; French settlement disease; Hereditary Motor and Sensory Neuropathy 5; hereditary motor and sensory neuropathy type V
Parent terms: is a motor peripheral neuropathy; is a paraplegia
Child terms with annotated genes: spastic ataxia 1 (1); Troyer syndrome (1); spastic ataxia 2 (1); spastic ataxia 3 (1); MAST syndrome (1); MASA syndrome (6); early-onset dystonia and/or spastic paraplegia (6); hereditary spastic paraplegia 70 (1); hereditary spastic paraplegia 79A (1); hereditary spastic paraplegia 87 (1); hereditary spastic paraplegia 88 (1); hereditary spastic paraplegia 89 (1); hereditary spastic paraplegia 90A (1); hereditary spastic paraplegia 90B (1); spastic tetraplegia, thin corpus callosum, and progressive microcephaly (1); hereditary spastic paraplegia 72B (1); hereditary spastic paraplegia 91 (1); hereditary spastic paraplegia 92 (1); hereditary spastic paraplegia 93 (1); neurodevelopmental disorder with behavioral abnormalities and childhood-onset spastic paraplegia (1); 3-methylglutaconic aciduria type 3 (1); hereditary spastic paraplegia 10 (2); hereditary spastic paraplegia 11 (1); hereditary spastic paraplegia 12 (4); hereditary spastic paraplegia 13 (2); hereditary spastic paraplegia 15 (1); hereditary spastic paraplegia 17 (1); hereditary spastic paraplegia 18 (1); hereditary spastic paraplegia 2 (1); hereditary spastic paraplegia 23 (1); hereditary spastic paraplegia 26 (1); hereditary spastic paraplegia 28 (3); hereditary spastic paraplegia 30 (1); hereditary spastic paraplegia 31 (6); hereditary spastic paraplegia 35 (1); hereditary spastic paraplegia 39 (1); hereditary spastic paraplegia 3A (3); hereditary spastic paraplegia 4 (1); hereditary spastic paraplegia 42 (1); hereditary spastic paraplegia 43 (1); hereditary spastic paraplegia 44 (1); hereditary spastic paraplegia 45 (1); hereditary spastic paraplegia 46 (1); hereditary spastic paraplegia 47 (1); hereditary spastic paraplegia 48 (1); hereditary sensory and autonomic neuropathy type 9 (1); hereditary spastic paraplegia 50 (1); hereditary spastic paraplegia 51 (1); hereditary spastic paraplegia 52 (1); hereditary spastic paraplegia 53 (1); hereditary spastic paraplegia 54 (3); hereditary spastic paraplegia 55 (1); hereditary spastic paraplegia 56 (1); hereditary spastic paraplegia 57 (1); hereditary spastic paraplegia 5A (1); hereditary spastic paraplegia 6 (1); hereditary spastic paraplegia 61 (1); hereditary spastic paraplegia 62 (1); hereditary spastic paraplegia 63 (1); hereditary spastic paraplegia 64 (1)
Evidence codes: IEA electronic annotation

Associated genes (61):
- Capn8 (calpain 8): implicated via orthology, IEA based on clp-1 (Cel)
- Tomm70 (translocase of outer mitochondrial membrane 70): implicated via orthology, IEA based on tomm70 (Dre)
- Mx1 (MX dynamin like GTPase 1): implicated via orthology, IEA based on VPS1 (Sce)
- Sod1 (superoxide dismutase 1): implicated via orthology, IEA based on SOD1 (Hsa)
- Als2 (alsin Rho guanine nucleotide exchange factor ALS2): implicated via orthology, IEA based on ALS2 (Hsa)
- Snapc4 (small nuclear RNA activating complex, polypeptide 4): implicated via orthology, IEA based on SNAPC4 (Hsa)
- Nipa2 (NIPA magnesium transporter 2): implicated via orthology, IEA based on nipa-1 (Cel)
- Reep1 (receptor accessory protein 1): implicated via orthology, IEA based on ReepA (Dme)
- Reep6 (receptor accessory protein 6): implicated via orthology, IEA based on ReepB (Dme)
- Ap5z1 (adaptor related protein complex 5 subunit zeta 1): implicated via orthology, IEA based on AP5Z1 (Hsa)
- Aldh18a1 (aldehyde dehydrogenase 18 family, member A1): implicated via orthology, IEA based on ALDH18A1 (Hsa)
- Afg3l1 (AFG3 (ATPase family gene 3)-like 1): implicated via orthology, IEA based on AFG3 (Sce), YTA12 (Sce)
- Capn13 (calpain 13): implicated via orthology, IEA based on clp-1 (Cel)
- Capn1 (calpain 1): implicated via orthology, IEA based on clp-1 (Cel)
- Borcs7 (BLOC-1 related complex subunit 7): implicated via orthology, IEA based on Borcs7 (Mmu)
- Atl3 (atlastin GTPase 3): implicated via orthology, IEA based on atl (Dme)
- Rtn3 (reticulon 3): implicated via orthology, IEA based on Rtnl1 (Dme)
- Capn11 (calpain 11): implicated via orthology, IEA based on clp-1 (Cel)
- L2hgdh (L-2-hydroxyglutarate dehydrogenase): implicated via orthology, IEA based on L2HGDH (Hsa)
- Capn2 (calpain 2): implicated via orthology, IEA based on clp-1 (Cel)
- Afg3l2 (AFG3 like matrix AAA peptidase subunit 2): implicated via orthology, IEA based on AFG3 (Sce), YTA12 (Sce)
- Reep3 (receptor accessory protein 3): implicated via orthology, IEA based on ReepA (Dme)
- Bscl2 (BSCL2 lipid droplet biogenesis associated, seipin): implicated via orthology, IEA based on BSCL2 (Hsa)
- Ficd (FIC domain protein adenylyltransferase): implicated via orthology, IEA based on Fic (Dme)
- Kif1a (kinesin family member 1A): implicated via orthology, IEA based on KIF1A (Hsa), unc-104 (Dme)
- Nipal1 (NIPA-like domain containing 1): implicated via orthology, IEA based on nipa-1 (Cel)
- Rtn1 (reticulon 1): implicated via orthology, IEA based on Rtnl1 (Dme)
- Nipal4 (NIPA-like domain containing 4): implicated via orthology, IEA based on nipa-1 (Cel)
- Hspd1l1 (heat shock protein family D (Hsp60) member 1 like 1): implicated via orthology, IEA based on HSPD1 (Hsa)
- Reep2 (receptor accessory protein 2): implicated via orthology, IEA based on ReepA (Dme)
- Spast (spastin): implicated via orthology, IEA based on SPAST (Hsa), spas (Dme), spas-1 (Cel), spast (Dre)
- Rtn4 (reticulon 4): implicated via orthology, IEA based on Rtnl1 (Dme)
- Capn12 (calpain 12): implicated via orthology, IEA based on clp-1 (Cel)
- Kif1b (kinesin family member 1B): implicated via orthology, IEA based on unc-104 (Dme)
- Reep5 (receptor accessory protein 5): implicated via orthology, IEA based on ReepB (Dme)
- Arl6ip1 (ARL6 interacting reticulophagy regulator 1): implicated via orthology, IEA based on Arl6IP1 (Dme)
- Pnpla6 (patatin like domain 6, lysophospholipase): implicated via orthology, IEA based on sws (Dme)
- Reep4 (receptor accessory protein 4): implicated via orthology, IEA based on ReepA (Dme)
- Ddhd2 (DDHD domain containing 2): implicated via orthology, IEA based on PAPLA1 (Dme)
- Erlin1 (ER lipid raft associated 1): implicated via orthology, IEA based on erl-1 (Cel)
- Kif1c (kinesin family member 1C): implicated via orthology, IEA based on unc-104 (Dme)
- Capn3 (calpain 3): implicated via orthology, IEA based on clp-1 (Cel)
- Atl1 (atlastin GTPase 1): implicated via orthology, IEA based on atl (Dme)
- Atp13a3 (ATPase 13A3): implicated via orthology, IEA based on YPK9 (Sce)
- Atl2 (atlastin GTPase 2): implicated via orthology, IEA based on atl (Dme)
- Pnpla7 (patatin like domain 7, lysophospholipase): implicated via orthology, IEA based on sws (Dme)
- Rnf170 (ring finger protein 170): implicated via orthology, IEA based on rnf170 (Dre)
- Spg21 (SPG21 abhydrolase domain containing, maspardin): implicated via orthology, IEA based on SPG21 (Hsa)
- Erlin2 (ER lipid raft associated 2): implicated via orthology, IEA based on erl-1 (Cel)
- Kif5b (kinesin family member 5B): implicated via orthology, IEA based on Khc (Dme)
- Hspd1 (heat shock protein family D (Hsp60) member 1): implicated via orthology, IEA based on HSPD1 (Hsa)
- Atp13a4 (ATPase 13A4): implicated via orthology, IEA based on YPK9 (Sce)
- Amfr (autocrine motility factor receptor): implicated via orthology, IEA based on amfra (Dre)
- Capn9 (calpain 9): implicated via orthology, IEA based on clp-1 (Cel)
- Sec23ip (SEC23 interacting protein): implicated via orthology, IEA based on PAPLA1 (Dme)
- Atp13a2 (ATPase cation transporting 13A2): implicated via orthology, IEA based on YPK9 (Sce)
- Nipa1 (NIPA magnesium transporter 1): implicated via orthology, IEA based on nipa-1 (Cel)
- Psmc4 (proteasome 26S subunit, ATPase 4): implicated via orthology, IEA based on RPT3 (Sce)
- Atp13a5 (ATPase 13A5): implicated via orthology, IEA based on YPK9 (Sce)
- Kif5a (kinesin family member 5A): implicated via orthology, IEA based on Khc (Dme)
- Fars2 (phenylalanyl-tRNA synthetase 2, mitochondrial): implicated via orthology, IEA based on FARS2 (Hsa), PheRS-m (Dme)

Further genes annotated to more specific terms (62):
Abhd16a, Ampd2, Ap4b1, Ap4e1, Ap4m1, Ap4s1, Atp5mc1, Atp5mc1l2, Atp5mc2, Atp5mc2l1, Atp5mc2l2, Atp5mc3, B4galnt1, C1h19orf12, Chl1, Cpt1c, Cyp2u1, Cyp7b1, Ddhd1, Dstyk, Entpd1, Fa2h, Gba2, Gjc2, Hpdl,
Iba57, Kif20a, Kpna3, L1cam, Mag, Mars1, Mars2, Mtrfr, Nfasc, Nfu1, Nrcam, Nt5c2, Opa3, Pcyt2, Pi4ka, Plp1, Rtn2, Selenoi, Slc1a4, Slc33a1, Spart, Spg11, Spg7, Sptan1, Sptssa,
Tbcb, Tecpr2, Tfg, Tmem63c, Trpm3, Trpm7, Ubap1, Uchl1, Vamp1, Vps37a, Washc5, Zfyve26
